Organism: Saccharomyces cerevisiae S288C
Source: Gene Ontology annotations
Aspect: molecular function
Evidence codes: IBA biological aspect of ancestor; IDA direct assay; IEA electronic annotation; IMP mutant phenotype; ISS sequence or structural similarity

Genes annotated directly (3):
- DDL1 (putative carboxylic ester hydrolase): enables, IDA (has input phosphatidylethanolamine) PMID:27402848; IDA (has input phosphatidylglycerol) PMID:27402848; IDA (has input cardiolipin) PMID:27402848; IMP PMID:27402848; 5 more
- ATG15 (triglyceride lipase ATG15): enables, IDA (has input phosphatidylethanolamine) PMID:27543826; IDA (has input phosphatidyl-L-serine) PMID:27543826; IDA (has input cardiolipin) PMID:27543826; IMP (has input phosphatidylethanolamine) PMID:27543826; 4 more
- SPO1 (putative carboxylic ester hydrolase): enables, IEA; ISS PMID:8921875

Genes annotated directly: enables, IEA (4):
- NTE1 (lysophospholipase)
- PLB1 (lysophospholipase)
- PLB2 (lysophospholipase)
- PLB3 (lysophospholipase)

Further genes annotated to more specific terms (12):
- FSH1 (putative serine hydrolase)
- YJL132W (uncharacterized protein)
- FMP30 (N-acetylphosphatidylethanolamine-hydrolyzing phospholipase D)
- SPO14 (phospholipase D)
- TGL4 (triacylglycerol lipase)
- PGC1 (phosphatidylglycerol phospholipase)
- ICT1 (lysophosphatidic acid acyltransferase ICT1)
- ISC1 (inositol phosphosphingolipid phospholipase)
- CLD1 (carboxylic ester hydrolase)
- LPL1 (putative hydrolase)
- PLC1 (phosphatidylinositol phospholipase C)
- ECM18 (alpha/beta hydrolase family protein)

GO term: glycerophospholipase activity
Catalysis of the hydrolysis of a glycerophospholipid.
Identifier: GO:0004620
Synonyms: glycerophospholipid hydrolase activity
Parent terms: is a phospholipase activity
Child terms with annotated genes: A2-type glycerophospholipase activity (9); C-type glycerophospholipase activity (3); D-type glycerophospholipase activity (3); B-type glycerophospholipase activity (1); A1-type glycerophospholipase activity (7)
